Phenotype: urinary bladder fibrosis
Species: Mus musculus
Database: Mouse Genome Informatics, Mammalian Phenotype annotations of single-gene genotypes
Description: invasion of fibrous connective tissue into the urinary bladder, often resulting from inflammation or injury
Identifier: MP:0011769
Parent terms: is a abnormal urinary bladder morphology

Genes whose perturbation gives this phenotype (3):
- Upk1a (uroplakin 1A): Upk1a<em2Mgef>/Upk1a<em2Mgef> PMID:36042152
- Ahr (aryl-hydrocarbon receptor): Ahr<tm1Yfk>/Ahr<tm1Yfk> PMID:22232670
- Hpse2 (heparanase 2): Hpse2<Gt(OST411605)Lex>/Hpse2<Gt(OST411605)Lex> PMID:25510506
